# 13 iModulon

Organism: Methylotuvimicrobium buryatense 5GB1
Source: iModulonDB, dataset modulome
Method: independent component analysis of an RNA expression compendium
Expression variance explained: 0.49%

Member genes:
- umuD (EQU24_RS01175): translesion error-prone DNA polymerase V autoproteolytic subunit [Transcription]
- EQU24_RS01555: hypothetical protein
- EQU24_RS03435: hypothetical protein
- EQU24_RS03455: hypothetical protein
- EQU24_RS08710: hypothetical protein
- EQU24_RS10685: hypothetical protein
- EQU24_RS11990: IS1595 family transposase [Replication, recombination and repair]
- EQU24_RS14930: hypothetical protein
- EQU24_RS16380: hypothetical protein
- EQU24_RS21260: hypothetical protein

Category: Uncharacterized
